Organism: Homo sapiens
Source: Harmonizome dataset GO Biological Process Annotations 2015
Set type: biological process

Genes (44):
- ANTXR1 (ANTXR cell adhesion molecule 1)
- ATP2C1 (ATPase secretory pathway Ca2+ transporting 1)
- BRSK2 (BR serine/threonine kinase 2)
- CAPN10 (calpain 10)
- CDC42BPA (CDC42 binding protein kinase alpha)
- CDC42BPB (CDC42 binding protein kinase beta)
- CDC42BPG (CDC42 binding protein kinase gamma)
- CTTN (cortactin)
- CXADR (CXADR cell adhesion molecule)
- DTNBP1 (dystrobrevin binding protein 1)
- EPS8 (EGFR pathway substrate 8, signaling adaptor)
- FARP2 (FERM, ARH/RhoGEF and pleckstrin domain protein 2)
- FER (FER tyrosine kinase)
- FGF10 (fibroblast growth factor 10)
- FGF7 (fibroblast growth factor 7)
- FLNA (filamin A)
- GPR65 (G protein-coupled receptor 65)
- INSRR (insulin receptor related receptor)
- KIT (KIT proto-oncogene, receptor tyrosine kinase)
- LPIN1 (lipin 1)
- MICALL2 (MICAL like 2)
- MINK1 (misshapen like kinase 1)
- MKLN1 (muskelin 1)
- MYH9 (myosin heavy chain 9)
- NPHS2 (NPHS2 stomatin family member, podocin)
- PAK1 (p21 (RAC1) activated kinase 1)
- PARVA (parvin alpha)
- PARVB (parvin beta)
- PARVG (parvin gamma)
- PHACTR1 (phosphatase and actin regulator 1)
- PIP5K1A (phosphatidylinositol-4-phosphate 5-kinase type 1 alpha)
- PLEK (pleckstrin)
- PRKCZ (protein kinase C zeta)
- PTK7 (protein tyrosine kinase 7 (inactive))
- PTPN1 (protein tyrosine phosphatase non-receptor type 1)
- RALA (RAS like proto-oncogene A)
- RAP2A (RAP2A, member of RAS oncogene family)
- RICTOR (RPTOR independent companion of MTOR complex 2)
- S100A9 (S100 calcium binding protein A9)
- S1PR1 (sphingosine-1-phosphate receptor 1)
- SHC1 (SHC adaptor protein 1)
- SIPA1L1 (signal induced proliferation associated 1 like 1)
- TNIK (TRAF2 and NCK interacting kinase)
- TRPV4 (transient receptor potential cation channel subfamily V member 4)

Gene set: actin cytoskeleton reorganization
A process that is carried out at the cellular level which results in dynamic structural changes to the arrangement of constituent parts of cytoskeletal structures comprising actin filaments and their associated proteins. (Gene Ontology, GO_0031532)
Link: http://amigo.geneontology.org/amigo/term/GO:0031532
